microRNA set: striated muscle thin filament (GO:0005865)
Species: Homo sapiens
Database: miEAA, GO Annotations indirect mature

microRNAs (220):
hsa-miR-125a-3p, hsa-miR-888-3p, hsa-miR-6855-5p, hsa-miR-567, hsa-miR-29a-5p, hsa-miR-4295, hsa-miR-6890-5p, hsa-miR-141-3p, hsa-miR-411-5p, hsa-miR-19a-3p, hsa-miR-4438, hsa-miR-4775, hsa-miR-297, hsa-miR-5688, hsa-miR-3180-5p, hsa-miR-548s, hsa-miR-4798-3p, hsa-miR-8075, hsa-miR-3160-3p, hsa-miR-302c-3p, hsa-miR-6821-3p, hsa-miR-26a-5p, hsa-miR-4662a-5p, hsa-let-7c-5p, hsa-miR-627-3p,
hsa-miR-578, hsa-miR-302d-3p, hsa-miR-518a-5p, hsa-miR-4458, hsa-miR-17-5p, hsa-miR-7107-5p, hsa-miR-4306, hsa-miR-6848-3p, hsa-miR-302b-5p, hsa-miR-4671-3p, hsa-miR-660-3p, hsa-miR-1-3p, hsa-miR-150-5p, hsa-miR-1252-3p, hsa-let-7b-5p, hsa-miR-4701-5p, hsa-miR-603, hsa-miR-3170, hsa-miR-6847-5p, hsa-miR-1261, hsa-miR-526b-3p, hsa-miR-4772-5p, hsa-miR-5192, hsa-miR-6862-3p, hsa-miR-3934-5p,
hsa-miR-4789-3p, hsa-miR-633, hsa-miR-6869-5p, hsa-miR-7158-3p, hsa-miR-3155b, hsa-miR-3679-5p, hsa-miR-1185-5p, hsa-miR-6778-3p, hsa-miR-8082, hsa-miR-1236-3p, hsa-miR-4257, hsa-miR-767-5p, hsa-miR-1234-3p, hsa-miR-548aa, hsa-miR-6757-3p, hsa-miR-3134, hsa-let-7i-5p, hsa-miR-520h, hsa-miR-6747-3p, hsa-miR-4500, hsa-miR-5094, hsa-miR-383-5p, hsa-miR-6782-3p, hsa-miR-588, hsa-miR-6791-3p,
hsa-miR-98-5p, hsa-miR-6754-3p, hsa-miR-520e-3p, hsa-miR-483-5p, hsa-miR-520b-3p, hsa-miR-199a-5p, hsa-miR-302a-3p, hsa-miR-328-3p, hsa-miR-4644, hsa-miR-5195-3p, hsa-miR-4722-3p, hsa-miR-4276, hsa-miR-3155a, hsa-miR-106a-5p, hsa-miR-527, hsa-miR-6790-3p, hsa-miR-200a-3p, hsa-miR-6867-5p, hsa-miR-4635, hsa-miR-185-5p, hsa-miR-1825, hsa-miR-6843-3p, hsa-miR-155-5p, hsa-miR-3159, hsa-miR-520a-3p,
hsa-miR-548at-5p, hsa-miR-412-3p, hsa-miR-6727-3p, hsa-miR-5680, hsa-miR-520c-3p, hsa-miR-197-3p, hsa-miR-6784-3p, hsa-miR-5089-5p, hsa-miR-4435, hsa-miR-5587-5p, hsa-miR-1306-5p, hsa-miR-1185-1-3p, hsa-miR-223-5p, hsa-miR-569, hsa-miR-130b-3p, hsa-miR-6801-5p, hsa-miR-484, hsa-miR-519d-3p, hsa-miR-544a, hsa-miR-495-3p, hsa-miR-3612, hsa-miR-3941, hsa-miR-519d-5p, hsa-miR-4454, hsa-miR-20b-5p,
hsa-miR-877-5p, hsa-miR-126-5p, hsa-miR-5190, hsa-miR-6504-3p, hsa-miR-500b-3p, hsa-miR-619-5p, hsa-miR-3666, hsa-miR-34a-5p, hsa-miR-4477a, hsa-miR-4698, hsa-miR-1185-2-3p, hsa-miR-373-3p, hsa-miR-130a-3p, hsa-miR-454-3p, hsa-miR-640, hsa-miR-7847-3p, hsa-miR-7-2-3p, hsa-miR-544b, hsa-miR-548ap-3p, hsa-miR-764, hsa-miR-365b-3p, hsa-let-7e-5p, hsa-miR-574-5p, hsa-miR-1224-3p, hsa-miR-20a-5p,
hsa-miR-4443, hsa-miR-335-5p, hsa-miR-520g-3p, hsa-miR-5683, hsa-miR-494-3p, hsa-miR-4755-3p, hsa-miR-7151-3p, hsa-miR-203b-3p, hsa-miR-199b-5p, hsa-miR-4781-3p, hsa-miR-5006-3p, hsa-miR-19b-3p, hsa-miR-526b-5p, hsa-miR-874-5p, hsa-miR-1303, hsa-miR-6829-3p, hsa-miR-5692a, hsa-miR-505-3p, hsa-miR-4282, hsa-miR-186-5p, hsa-miR-623, hsa-miR-3677-5p, hsa-miR-4446-5p, hsa-miR-4680-5p, hsa-miR-4534,
hsa-miR-520d-3p, hsa-miR-93-5p, hsa-miR-372-3p, hsa-miR-186-3p, hsa-miR-3662, hsa-let-7g-5p, hsa-miR-148b-5p, hsa-miR-650, hsa-miR-145-5p, hsa-miR-365a-3p, hsa-miR-106b-5p, hsa-miR-378a-5p, hsa-miR-362-3p, hsa-miR-4755-5p, hsa-miR-552-3p, hsa-miR-5088-3p, hsa-miR-4324, hsa-miR-3646, hsa-miR-1200, hsa-miR-301b-3p, hsa-miR-4716-5p, hsa-miR-548t-3p, hsa-miR-137-3p, hsa-miR-3660, hsa-miR-302e,
hsa-miR-6506-5p, hsa-miR-202-3p, hsa-miR-3187-3p, hsa-miR-3163, hsa-let-7a-5p, hsa-miR-193b-5p, hsa-miR-4526, hsa-miR-3680-5p, hsa-miR-3679-3p, hsa-let-7f-5p, hsa-miR-3145-5p, hsa-miR-7-1-3p, hsa-let-7d-5p, hsa-miR-944, hsa-miR-3976, hsa-miR-302d-5p, hsa-miR-8485, hsa-miR-329-3p, hsa-miR-302b-3p, hsa-miR-301a-3p
